Organism: Caenorhabditis elegans
Source: Alliance of Genome Resources disease annotations
Evidence codes: IEA electronic annotation

Associated genes (1):
- vab-3 (Paired box protein 6 homolog): implicated via orthology, IEA based on PAX6 (Hsa)

Disease: autosomal dominant keratitis
A keratitis characterized by corneal opacification and vascularization and foveal hypoplasia that has material basis in heterozygous mutation in the PAX6 gene on chromosome 11p13.
Identifier: DOID:0111383
Synonyms: dominantly inherited keratitis; hereditary keratitis
Parent terms: is a autosomal dominant disease; is a keratitis
